Compound: AMIODARONE
Species: Homo sapiens
Database: Probes & Drugs

Targets (116):
- MC5R (melanocortin 5 receptor): cellular pActivity 5.04
- THRA (thyroid hormone receptor alpha): cellular pActivity 6.19
- PTPN11 (protein tyrosine phosphatase non-receptor type 11): biochemical pActivity 5.0
- PHF2 (PHD finger protein 2): biochemical pActivity 4.08
- OPRM1 (opioid receptor mu 1): cellular pActivity 4.92
- SCN5A (sodium voltage-gated channel alpha subunit 5): biochemical pActivity 5.32
- SCN9A (sodium voltage-gated channel alpha subunit 9): biochemical pActivity 5.32
- SLC6A2 (solute carrier family 6 member 2): cellular pActivity 5.64
- NR3C1 (nuclear receptor subfamily 3 group C member 1): biochemical pActivity 5.28
- CCR4 (C-C motif chemokine receptor 4): biochemical pActivity 4.8
- THRB (thyroid hormone receptor beta): biochemical pActivity 5.25; cellular pActivity 6.22
- EDNRA (endothelin receptor type A): cellular pActivity 4.69
- CACNA1I (calcium voltage-gated channel subunit alpha1 I): inhibitor
- CHRM5 (cholinergic receptor muscarinic 5): allosteric modulator; biochemical pActivity 7.25; cellular pActivity 5.9
- THPO (thrombopoietin): biochemical pActivity 4.6
- FDFT1 (farnesyl-diphosphate farnesyltransferase 1): biochemical pActivity 5.1
- CCR2 (C-C motif chemokine receptor 2): cellular pActivity 5.16
- SCN10A (sodium voltage-gated channel alpha subunit 10): biochemical pActivity 5.32
- SLCO1A4: cellular pActivity 5.75
- MAPK1 (mitogen-activated protein kinase 1): biochemical pActivity 5.0
- SLC6A4 (solute carrier family 6 member 4): biochemical pActivity 4.51; cellular pActivity 5.78
- KDM7A (lysine demethylase 7A): biochemical pActivity 4.1
- CYP1A2 (cytochrome P450 family 1 subfamily A member 2): biochemical pActivity 5.2
- FYN (FYN proto-oncogene, Src family tyrosine kinase): cellular pActivity 6.09
- ADRA1A (adrenoceptor alpha 1A): biochemical pActivity 6.77
- SCN8A (sodium voltage-gated channel alpha subunit 8): biochemical pActivity 5.32
- PPARG (peroxisome proliferator activated receptor gamma): agonist
- KCNH7 (potassium voltage-gated channel subfamily H member 7): inhibitor
- HTR2C (5-hydroxytryptamine receptor 2C): biochemical pActivity 5.39; cellular pActivity 6.53
- ABCB1 (ATP binding cassette subfamily B member 1): biochemical pActivity 5.5; cellular pActivity 4.77
- KCNH2 (potassium voltage-gated channel subfamily H member 2): blocker; biochemical pActivity 6.0; cellular pActivity 6.26; drug target
- HTR2B (5-hydroxytryptamine receptor 2B): biochemical pActivity 5.72; cellular pActivity 6.14
- CHRM3 (cholinergic receptor muscarinic 3): cellular pActivity 5.84
- HIF1A (hypoxia inducible factor 1 subunit alpha): biochemical pActivity 4.5
- SIRT3 (sirtuin 3): biochemical pActivity 5.49
- ATM (ATM serine/threonine kinase): biochemical pActivity 4.45
- FFP: biochemical pActivity 4.7
- CHRM4 (cholinergic receptor muscarinic 4): cellular pActivity 5.87
- MLNR (motilin receptor): biochemical pActivity 4.8
- TSHR (thyroid stimulating hormone receptor): biochemical pActivity 5.2
- ABCB1A: cellular pActivity 5.68
- TACR2 (tachykinin receptor 2): cellular pActivity 4.95
- BLM (BLM RecQ like helicase): biochemical pActivity 4.7
- CACNB2 (calcium voltage-gated channel auxiliary subunit beta 2): inhibitor
- CYP2C8 (cytochrome P450 family 2 subfamily C member 8): biochemical pActivity 5.06
- KCNA7 (potassium voltage-gated channel subfamily A member 7): blocker; biochemical pActivity 4.5
- CYP3A4 (cytochrome P450 family 3 subfamily A member 4): biochemical pActivity 4.85
- SCN7A (sodium voltage-gated channel alpha subunit 7): biochemical pActivity 5.32
- CACNA1S (calcium voltage-gated channel subunit alpha1 S): biochemical pActivity 6.57; cellular pActivity 5.72
- ADRA2B (adrenoceptor alpha 2B): biochemical pActivity 4.7; cellular pActivity 5.06
- HRH2 (histamine receptor H2): biochemical pActivity 5.55; cellular pActivity 4.98
- KCNH6 (potassium voltage-gated channel subfamily H member 6): inhibitor
- DRD1 (dopamine receptor D1): cellular pActivity 5.19
- ERBB2 (erb-b2 receptor tyrosine kinase 2): cellular pActivity 5.04
- CACNB4 (calcium voltage-gated channel auxiliary subunit beta 4): inhibitor
- DRD2 (dopamine receptor D2): biochemical pActivity 5.5; cellular pActivity 4.94
- GHSR (growth hormone secretagogue receptor): biochemical pActivity 5.15
- SCN4A (sodium voltage-gated channel alpha subunit 4): biochemical pActivity 5.32
- BDKRB2 (bradykinin receptor B2): biochemical pActivity 5.0
- ADORA3 (adenosine A3 receptor): biochemical pActivity 4.59; cellular pActivity 4.88
- SQLE (squalene epoxidase): biochemical pActivity 4.92
- CACNB1 (calcium voltage-gated channel auxiliary subunit beta 1): inhibitor
- MEN1 (menin 1): biochemical pActivity 5.52
- MAPT (microtubule associated protein tau): biochemical pActivity 4.4
- ADRB1 (adrenoceptor beta 1): biochemical pActivity 5.54; cellular pActivity 4.48
- PMP22 (peripheral myelin protein 22): biochemical pActivity 4.72
- MTOR (mechanistic target of rapamycin kinase): cellular pActivity 4.73
- DRD4 (dopamine receptor D4): cellular pActivity 4.98
- CACNA1C (calcium voltage-gated channel subunit alpha1 C): biochemical pActivity 6.57; cellular pActivity 5.72
- SLC6A3 (solute carrier family 6 member 3): biochemical pActivity 4.79; cellular pActivity 5.65
- ALDH1A1 (aldehyde dehydrogenase 1 family member A1): biochemical pActivity 4.8
- HTR2A (5-hydroxytryptamine receptor 2A): biochemical pActivity 5.88; cellular pActivity 5.72
- GMNN (geminin DNA replication inhibitor): biochemical pActivity 4.5
- ABCB11 (ATP binding cassette subfamily B member 11): biochemical pActivity 4.56; cellular pActivity 4.37
- HRH1 (histamine receptor H1): biochemical pActivity 5.62
- SCN2A (sodium voltage-gated channel alpha subunit 2): biochemical pActivity 5.32
- NFO: biochemical pActivity 4.85
- OPRK1 (opioid receptor kappa 1): biochemical pActivity 5.03; cellular pActivity 4.98
- HTR1B (5-hydroxytryptamine receptor 1B): biochemical pActivity 4.24
- CACNA1D (calcium voltage-gated channel subunit alpha1 D): biochemical pActivity 6.57; cellular pActivity 5.72
- ADRA2A (adrenoceptor alpha 2A): biochemical pActivity 4.98; cellular pActivity 6.72
- RORC (RAR related orphan receptor C): biochemical pActivity 4.55
- FTL (ferritin light chain): biochemical pActivity 4.9
- EBP (EBP cholestenol delta-isomerase): biochemical pActivity 7.6
- CHRM2 (cholinergic receptor muscarinic 2): cellular pActivity 5.52
- DRD3 (dopamine receptor D3): biochemical pActivity 5.82; cellular pActivity 6.15
- HTR6 (5-hydroxytryptamine receptor 6): cellular pActivity 4.88
- PPARGC1B (PPARG coactivator 1 beta): agonist
- HRH3 (histamine receptor H3): biochemical pActivity 5.62
- CYP2D6 (cytochrome P450 family 2 subfamily D member 6 (gene/pseudogene)): biochemical pActivity 4.5
- CACNA1F (calcium voltage-gated channel subunit alpha1 F): biochemical pActivity 6.57; cellular pActivity 5.72
- KMT2A (lysine methyltransferase 2A): biochemical pActivity 5.52
- CHRM1 (cholinergic receptor muscarinic 1): biochemical pActivity 5.25; cellular pActivity 5.89
- CYP2C9 (cytochrome P450 family 2 subfamily C member 9): biochemical pActivity 7.65
- PPARA (peroxisome proliferator activated receptor alpha): agonist
- LMNA (lamin A/C): biochemical pActivity 4.9
- ADRB2 (adrenoceptor beta 2): degrader, inhibitor
- NPSR1 (neuropeptide S receptor 1): biochemical pActivity 4.95
- SIGMAR1 (sigma receptor chaperone 1): biochemical pActivity 9.0; cellular pActivity 7.2
- SCN3A (sodium voltage-gated channel alpha subunit 3): biochemical pActivity 5.32
- OPRD1 (opioid receptor delta 1): cellular pActivity 5.32
- SCN11A (sodium voltage-gated channel alpha subunit 11): biochemical pActivity 5.32
- LEF: biochemical pActivity 4.8; cellular pActivity 5.46
- HTT (huntingtin): biochemical pActivity 4.65
- ABCB1B: cellular pActivity 4.9
- KDM5A (lysine demethylase 5A): cellular pActivity 4.0
- NFKB1 (nuclear factor kappa B subunit 1): biochemical pActivity 5.45
- CACNA1B (calcium voltage-gated channel subunit alpha1 B): biochemical pActivity 4.83
- AVPR2 (arginine vasopressin receptor 2): biochemical pActivity 4.57
- MC3R (melanocortin 3 receptor): biochemical pActivity 4.91; cellular pActivity 4.94
- MC4R (melanocortin 4 receptor): biochemical pActivity 4.66; cellular pActivity 4.87
- TP53 (tumor protein p53): biochemical pActivity 4.95
- AR (androgen receptor): biochemical pActivity 4.46
- ADRB3 (adrenoceptor beta 3): biochemical pActivity 4.62; cellular pActivity 4.44
- SCN1A (sodium voltage-gated channel alpha subunit 1): biochemical pActivity 5.32
- CACNB3 (calcium voltage-gated channel auxiliary subunit beta 3): inhibitor
